Organism: Homo sapiens
Source: Harmonizome dataset CTD Gene-Chemical Interactions
Set type: chemical
Association: gene-chemical associations by manual literature curation
Measurement: association by literature curation

Genes (22):
- MYOG (myogenin)
- IL6 (interleukin 6)
- CDC25C (cell division cycle 25C)
- LHB (luteinizing hormone subunit beta)
- CRYAB (crystallin alpha B)
- CDK1 (cyclin dependent kinase 1)
- AR (androgen receptor)
- TP53 (tumor protein p53)
- HSPB1 (heat shock protein family B (small) member 1)
- FSHB (follicle stimulating hormone subunit beta)
- CYP2E1 (cytochrome P450 family 2 subfamily E member 1)
- CHRM3 (cholinergic receptor muscarinic 3)
- MMP2 (matrix metallopeptidase 2)
- BCL2 (BCL2 apoptosis regulator)
- CCND1 (cyclin D1)
- CDK4 (cyclin dependent kinase 4)
- CYP1A2 (cytochrome P450 family 1 subfamily A member 2)
- CXCL8 (C-X-C motif chemokine ligand 8)
- CCL5 (C-C motif chemokine ligand 5)
- TIMP1 (TIMP metallopeptidase inhibitor 1)
- CASP3 (caspase 3)
- CYP1A1 (cytochrome P450 family 1 subfamily A member 1)

Set: Arecoline
A tetrahydropyridine that is 1,2,5,6-tetrahydropyridine with a methyl group at position 1, and a methoxycarbonyl group at position 3. An alkaloid found in the areca nut, it acts as an agonist of muscarinic acetylcholine. (Chemical Entities of Biological Interest Ontology, CHEBI_2814)
Link: http://ctdbase.org/detail.go?type=chem&acc=D001115
